Organism: Homo sapiens
Source: KEA3, HIPPIE library
Content: binding partners from HIPPIE

Interacting proteins (27):
PPP1R12B TNIP2 IGHA2 S100A8 PPP1R12C ELAVL1 APP CUL1 PRPSAP1 PPP1R12A PRKAR1A FBXW11 PPP1CC BTRC CASP6 TP53 LATS1 PRKAA1 FBXO25 PLK1 SKP1 USP9X PPP1CB KRT77 STK11
S100A9 SRRM2

Kinase: NUAK1 (NUAK family kinase 1)
